# Neuron Brain Mouse

Organism: Mus musculus
Source: Enrichr library CellMarker 2024
Set type: marker genes of a cell type
Resource: http://bio-bigdata.hrbmu.edu.cn/CellMarker/

Genes (616):
Abca5, Abcc4, Abracl, Acsl4, Actl6b, Adar, Adgrl1, Adnp, Afap1, Agap2, Ahdc1, Ahi1, Aif1, Akap8l, Akap9, Alkbh8, Ammecr1l, Ankhd1, Ankrd34b, Apex1, Arf3, Arfrp1, Arg2, Arhgap39, Arid1b,
Arid2, Arid4b, Arid5b, Armcx4, Arpp21, Asb3, Ascl1, Atad2b, Atad5, Atf2, Atoh1, Atp1a3, Atp1b1, Aurkb, Auts2, Bag4, Baz1b, Baz2b, Bcl11a, Bcl11b, Bcl7a, Bcl9, Bex1, Bhlhe40, Bod1,
Brd1, Brd2, Brd3, Brd7, Brd8, Brsk1, Brsk2, C2cd2l, C3, Caap1, Cacna1b, Cacna2d1, Cacna2d2, Cacnb3, Cacnb4, Cadps2, Calb2, Calcrl, Camk2a, Camk2b, Camk2n1, Camk4, Camsap1, Camta1, Casd1,
Casp2, Castor2, Cbx2, Cbx4, Ccdc177, Ccdc71l, Ccnb1, Ccnt1, Ccsap, Cd2bp2, Cdc40, Cdk1, Cdk13, Cdk2ap1, Cdkn1b, Cds1, Celf3, Celf4, Celf5, Celf6, Celsr2, Cend1, Cenpc1, Cep104, Cep120,
Cep170, Cep170b, Cers6, Cggbp1, Chaf1a, Chaf1b, Champ1, Chd3, Chd6, Chd7, Chd8, Chd9, Chn1, Cic, Cip2a, Clk4, Clvs1, Cmss1, Cngb1, Cnih4, Cnksr2, Cnst, Cntn2, Cntnap1, Cplx2,
Cpne5, Cpne9, Csnk1e, Cstf2t, Ctcf, Ctif, Ctxn1, Cux1, Cux2, Cyp46a1, Dab2ip, Dach1, Dapk1, Daxx, Dbh, Dbn1, Dcaf1, Dck, Dcp1a, Dcx, Dgke, Dgkg, Dhx57, Diras1, Diras2,
Dlg2, Dlg3, Dlg4, Dlx1, Dnajb6, Dnajc9, Dner, Dnmt3a, Dpf1, Dpysl5, Dsp, Dut, Dxo, Dynll2, Dzank1, Ehbp1, Ehmt1, Ehmt2, Eif2ak3, Eif4enif1, Elavl2, Elavl4, Elf2, Elmod1, Emc9,
Emsy, Eomes, Ep400, Epas1, Epb41l4b, Epc2, Ephb2, Eri1, Etfa, Exosc4, Ezh2, Fam117b, Fam120b, Fam185a, Fam89b, Fastkd5, Fat2, Fbxl16, Fbxw7, Fezf2, Flywch1, Fnbp1l, Fnbp4, Foxg1, Foxj3,
Foxk2, Foxp1, Foxp2, Rufy3, Gabra1, Gabrb2, Gad1, Gad2, Gap43, Gdap1, Gdpd1, Gemin7, Get1, Gfap, Glce, Gle1, Gng13, Gpr6, Gprasp1, Gprin1, Gpsm1, Gramd1a, Gramd1b, Gria1, Grid2ip,
Grin1, Grin2b, Gse1, Gtf2e1, Haus3, Hecw1, Hells, Hirip3, Hmg20a, Hmg20b, Hmgb3, Hopx, Hp, Hpcal4, Hspb1, Hspg2, Htr2c, Igf1r, Igf2r, Igfbpl1, Igsf3, Igsf8, Incenp, Ing1, Insm1,
Iqcb1, Islr2, Itpka, Jpt1, Kalrn, Kat2a, Kat5, Kcna4, Kcnq2, Kctd15, Kdm2b, Kdm4a, Kdm4b, Kdm5a, Kdm5b, Khdc4, Kif11, Kif21b, Kif22, KIF4A, Kif5a, Kif5c, Klf12, Kmt2a, Kmt2b,
L1cam, Lamb1, Lcor, Lig1, Lonrf2, Lpgat1, Lrch2, Lrrc8c, Lsm14b, Luc7l, Ly6h, Lyrm7, Lzts1, Mab21l1, Mad2l1, Maoa, Map1a, Map1b, Map2, Map3k4, Map4k3, Map9, Mapk8, Mapre3, Mark1,
Mb, Mbd3, Mboat2, Med10, Med14, Mef2c, Meis1, Meis2, Men1, Mex3a, Mex3d, Mgst3, Micu3, Minpp1, Mki67, Moap1, Mpped2, Mrgbp, Msl1, Mtss1, Mturn, Myo9a, Myt1, Myt1l, Nasp,
Ncam1, Ncapg, Ncaph, Ncdn, Nck2, Ncoa2, Ncs1, Ndrg4, Ndufa1, Ndufaf6, Nedd4l, Nefl, Nell2, Neurod1, Neurod2, Nfasc, Nfe2l3, Nfib, Nfix, Noa1, Nol4, Nosip, Npc1, Nptxr, Nrde2,
Nrgn, Nrsn1, Nrxn3, Nsd1, Nsd2, Nsg1, Nsg2, Nsrp1, Nt5dc2, Nt5dc3, Nup35, Ociad2, Ogt, Olfm1, Olig1, Olig2, Id3, Osbpl5, Pak6, Patz1, Pax2, Pax6, Paxbp1, Pbk, Pbrm1,
Pbx1, Pbx3, Pcdh17, Pcgf2, Pcp4, Pcsk1n, Pde10a, Pde4dip, Pdp1, Pfdn1, Pfdn6, Phc1, Phc2, Phc3, Phf14, Phf20l1, Phf8, Phip, Phox2b, Pias2, Pias4, Plg, Plppr3, Plppr4, Plxna2,
Pola1, Pola2, Polr2d, Pomgnt2, Pou3f2, Pou3f4, Ppfia2, Ppp1r1b, Pqbp1, Prdm8, Prim1, Prkar1b, Prkcg, Prkrip1, Prmt8, Prox1, Prr12, Prrc2b, Psd, Psip1, Psme4, Ptf1a, Ptgds, Ptprm, Pwwp3a,
Pycr1, Qser1, Rab3c, Rabif, Rai14, Ralyl, Ramac, Rasgef1a, Rasgrp2, Rb1, Rbfox1, Rbfox2, Rbfox3, Rbm15b, Rbm38, Rbm4b, Rcor2, Reln, Rem2, Resp18, Rfx3, Rfx7, Cck, Rit2, Rnaseh2b,
Rnf214, Rnf227, Rnft2, Rora, Rorb, Rph3a, Rps19bp1, Rrm2, Rtn1, Ryr2, S100b, Scai, Scmh1, Scn4b, Scn7a, Selenow, Sema7a, Senp3, Senp7, Sepsecs, Septin9, Serpinc1, Serpini1, Setd2, Sez6,
Sez6l2, Sf3b3, Sfswap, Sgtb, Shank1, Shank2, Sin3b, Sipa1l1, Sirt6, Slc12a5, Slc17a7, Slc1a2, Slc25a22, Slc25a27, Slc32a1, Slc35e1, Slc6a2, Smarca5, Smarcal1, Smarcd3, Smc4, Smc5, Smg1, Smg7, Smg8,
Smpd3, Smpd4, Snap25, Snrpn, Sobp, Sox10, Sox14, Sox4, Sox5, Sox8, Sp9, Spc25, Spen, Sphkap, Spin1, Spock2, Srsf12, Ss18l1, Ssh2, Sst, St18, St7, St8sia3, Stat2, Stau2,
Stmn1, Stmn2, Stmn3, Strbp, Stx1a, Suds3, Sugp1, Sugp2, Suv39h2, Suz12, Syn1, Syne2, Syngap1, Syt1, Syt5, Syt6, Syt7, Tac1, Tacc3, Tanc2, Tbc1d7, Tbr1, Tcaf1, Tcf20, Tcf4,
Tdrd3, Tead1, Terf2, Tet3, Tex30, Tgfb1, Th, Thap2, Tiam2, Timeless, Tle3, Tle5, Tlk2, Tmem132a, Tmem35a, Tnrc6c, Tomm5, Top2a, Tpx2, Trim33, Trrap, Tsc22d2, Ttc3, Ttc9b, Tuba8,
Tubb3, Tyms, Uba2, Ubash3b, Ube2c, Ubqln1, Uggt2, Unc13c, Upf2, Urb1, Usp22, Usp28, Usp29, Usp3, Usp48, Utp23, Utp3, Vezf1, Vip, Vkorc1l1, Wdhd1, Wdr47, Wdr74, Wiz, Xxylt1,
Yrdc, Zbtb18, Zbtb20, Zc2hc1a, Zc3h13, Zfp148, Zfp37, Zfp422, Zfp423, Zfp62, Zfpm2, Zmym2, Zmym3, ZNF292, Znrd2, Zscan21
